GO term: thiamine phosphate phosphatase activity
Species: Bos taurus
Database: Gene Ontology annotations
Description: Catalysis of the reaction: thiamine phosphate + H2O = thiamine + phosphate.
Identifier: GO:0042131
Synonyms: thiamin monophosphate phosphatase; thiamin phosphate phosphatase activity; ThMPase
Parent terms: is a phosphatase activity
Aspect: molecular function
Evidence codes: ISS sequence or structural similarity

Genes annotated directly (1):
- ACP3 (acid phosphatase 3): enables, ISS
